Organism: Homo sapiens
Source: ChEA3, Enrichr query co-occurrence library
Content: the 300 genes that most often appear with the factor in gene lists submitted for enrichment analysis

Co-occurring genes (298):
EGR1, NCOA3, FEM1C, PDPK1, MELTF, HOOK2, LCOR, DDIT4, LDLR, TRIM13, PXDN, INSR, PMAIP1, ZNF669, HHAT, RNF213, ZNF426, CRCP, ZNF14, MXD1, BHLHE40, CPEB4, ZNF160, FKBP14, GNPDA1,
ZNF786, CDKN1A, LRIG1, NFIC, NFIX, YOD1, POLR1B, MDM4, TRAF3, CELSR1, RPL7L1, AHR, EVI5, ZNF264, MIGA1, ZNF562, ZNF440, HNRNPU, FKTN, ZNF430, ARL4C, GADD45B, MKNK2, IL6ST, IL17RD,
ZNF682, DDR2, HAUS2, SRCAP, PFKFB3, ZMAT3, PKN1, WSB1, SNAPC1, FOS, ZNF529, COLEC11, PRKCSH, TXNIP, ZNF652, CHD6, JUN, ABL2, CCBE1, DPYSL2, PRNP, XRCC2, SMG1, PHLDA1, ARHGAP42,
THBS1, MDM2, ABCA1, PHAX, ZNF394, PLEKHA1, ZC3H4, AURKB, KLF10, TRIB1, NFIB, MAFF, LPP, SMAD7, MXI1, ZNF200, CREB1, RREB1, DUSP12, DUSP5, ZNF627, TTPAL, DBT, POLR1G, JARID2,
CFLAR, IRF1, TCF7L2, NR3C1, NBEA, DUSP4, POPDC1, ZNF587, CD44, ARRDC3, RPP14, RUNX1, FANCA, DCLRE1C, KIF1B, INSIG1, PGPEP1, SLC7A11, ITPRIPL2, KLHL28, PLPPR3, MCL1, DLEC1, SLC35E1, TNRC6B,
JUNB, MAFB, RSRC2, AAK1, PPM1K, HMOX1, SGK1, VEGFA, ZNF121, ZNF594, GDF15, DNPEP, BCL2, STK17B, ATF3, IFFO2, MYC, ZFP36L2, ADM, GJD3, KLF6, NABP1, SESN2, FOSL2, VPS53,
ABCB1, PRRG4, VAV3, FOXO3, BCL11A, ZNF92, ZNF549, ZBTB35, ZNF611, SERPINB8, HECA, TIPARP, KMT2C, HIP1, NFAT5, BIRC3, SEL1L, SLC38A2, ANKRD12, N4BP2, ITM2C, DST, LRRFIP1, IRS1, CLN8,
CDKN2AIP, VCAN, POLR2D, ZNF641, ZNF254, ZNF780B, ZNF614, COX19, FOXP1, TMEM41B, MNT, ZEB1, SETBP1, ZNF708, ZNF493, ZNF431, ZNF486, BTG2, MGAT4A, EFNB2, VPS41, PDE4D, MYLIP, ST3GAL1, FKBP5,
ZNF655, ZNF773, ZNF460, KLF12, ZCCHC2, MCM2, ID3, CUX1, FOXK1, FBXL20, KAT6B, ORAI2, FOXN2, MIDEAS, EXOSC2, LUZP1, ZNF483, HOOK3, HSPA8, SSTR2, RHOB, SOX4, XPNPEP3, ZNF566, ZNF791,
ZNF84, ZNF267, ZNF785, MAP1LC3B, ATM, APOL6, ZNF266, EFNA2, TRIM2, ZBTB10, CPA4, PHACTR4, CCND2, OPA3, ABR, ESYT2, PTGR2, KHSRP, TNFRSF10B, ZNF91, ZNF317, ZNF333, EEF2K, VANGL1, RAP2B,
TMEM120B, SERTAD1, MAGT1, HIVEP2, BBX, SMIM29, SLC26A2, SLC22A5, TBL1XR1, MAVS, CBX4, HSD17B7P2, VSIG2, HOOK1, CDK6, STRIP2, DHX8, SPTY2D1, RNASE12, NUFIP2, DIP2C, TUBB2A, KCNMA1, TRIO, TIPE1,
ZNF79, ZNF419, ZC3H12C, KDM6B, SCAI, CAMK2N1, RNF4, MLF2, AKAP13, ZFP30, NR2F2, KLF2, RORA, ARID5B, SOX9, FADS1, HSP90AA1, TNFRSF10D, ZNF223, ZNF320, BLZF1, PIGU, PDLIM5

Transcription factor: ZNF557 (zinc finger protein 557)
